Organism: Homo sapiens
Source: ChEA3 tissue library, muscle
Content: genes co-expressed with the factor in samples of this tissue

Co-expressed genes (300):
NEURL4, GFER, THAP3, WDR24, OGFOD2, RNF166, ZNF316, STUB1, ZNF593, VPS51, MRPS2, RNF126, E4F1, EEF1D, RPS6KB2, NUBP2, C6orf47, PRPF31, WFIKKN2, AP000347.4, ARL6IP4, ABHD16A, FKBP4, THTPA, E2F4,
RAB1B, GPS2, INCA1, CCNQ, POLDIP2, ARMC5, ZBTB45, PLA2G15, TMEM265, ALX3, CEP131, NRN1L, RCC1L, PINK1, POMT1, ENDOU, GPR146, KDM8, AK1, GRAMD1A, GFOD3P, PELI3, KLC2, NUDT22, RP11-6L6.2,
ABHD11, ZSWIM9, NAPRT, SULT1A2, SPNS1, TSSK1A, OVCA2, BAHD1, RP11-274B21.12, ACR, FOXK2, MBLAC1, EIF4ENIF1, SULT1A3, SLX1A, RP5-1061H20.3, MRPL46, ZSWIM8, MANEAL, RP11-96L14.7, VPS11, OPLAH, EIF2B2, AC027682.1, NOL12,
CAPN3, KCNE2, KRTAP5-2, PPP2R2D, SULT1A4, STRIP1, NRG2, PPP1R35, AGAP10P, NKX6-2, YPEL3, SERGEF, BAG3, NUDT14, TBC1D14, RP11-795F19.5, RP11-505K9.4, AP002884.2, ESS2, LIAT1, SLX1B, C14orf93, RP11-434D12.1, TMEM61, NSFL1C,
RP11-81A22.5, DRC11L, C20orf204, RP11-106M3.2, OR8T1P, LLNLF-173C4.1, EIF2B4, NAA60, SKOR1, SFTA2, PLEKHM2, SPDYE18, RP11-702H23.2, ACOT6, CHRM1, RP11-108M9.5, OOSP1, CYP4F25P, SMIM2, MAGEB17, RP3-465N24.5, MT1X, SERHL2, GS1-259H13.13, RP11-204M4.2,
TDH, RNASE7, RP11-1221G12.2, RP11-15B24.3, RP11-322E11.6, RP11-613H2.1, GCSHP3, HLA-J, AC131097.4, CELF6, RP11-69H7.2, PIK3R6, TOMM40, RP11-763B22.3, MUC22, CEACAM20, FAM187B2P, CPLX3, PGBD4P3, ENPP7P3, RP11-402G3.5, PPP1R2P1, HLA-DRB6, RP11-50E11.2, PPP1R2,
GLUD1P6, UOX, C11orf97, SIGLEC22P, RP11-343C2.7, GRIFIN, RP11-73B2.6, RP11-322N21.2, REG3A, GS1-600G8.4, LMAN1L, FAM25A, TIRAP, FAM25BP, HLA-K, OR7E101P, CLEC20A, SIGLEC6, TRMT1, OR6E1P, RP11-213G2.1, TMEM247, AC025263.3, PTCHD3P1, MRPL35P3,
AC005255.5, CTD-2285G11.1, XXBAC-BPG32J3.20, IGHE, AC090958.5, RP11-697N18.3, LGALS9, RP11-746M1.8, GJB4, RP11-369J21.13, HSFY2, NCBP2L, RP11-131M6.1, PFN1P3, HCG22, GIMD1, RNASE2, TCL1B, WHR1B, RP11-403P17.5, RP11-1223D19.2, OR5H5P, RP11-536C10.20, PCBP1, CYP4A26P,
RP5-937E21.8, ESRRAP2, RP11-586K12.13, GLYCTK, MS4A15, AC010547.9, ANTXRLP1, RP11-343C2.9, AC243587.1, HMGN2P5, RNF2P1, ASCL5, RP11-104G3.2, ANTXRL, AC144568.4, RP11-433C9.3, RP11-262H14.11, AC005779.2, TMEM102, AC007389.1, KRT18P12, AC004381.8, RP11-574E24.3, ZBTB45P1, C3orf85,
CENPBD1P, RP11-346J10.2, RP11-475I24.9, RP11-529I21.2, CSPG4P5, SAA2-SAA4, ENPP7P2, ATG101, AGAP13P, RP11-335G20.7, PDZK1P1, CYP4F2, CTD-2104P17.1, DEFB109D, RP4-614O4.11, SRD5A2, ZFP92, AC018804.6, BP-2171C21.2, XXBAC-BPG181B23.6, RAB40AL, PDPK1, PPP1R2P6, RP11-141C7.5, RP11-536P16.4,
RP11-508N22.9, TMEM139, MIPEPP3, RP11-113K21.3, PSPC1P1, HCG27, EEF1DP2, RP13-644M16.4, IMPA1P1, ANKRD62P1, RNF186, RP11-474N8.9, CALHM6, PPP1R2P2, RP11-248C1.3, RP4-803A2.2, MSH5-SAPCD1, SAPCD1, XX-FW81066F1.2, RP11-77K12.5, RP11-119D9.4, SMURF2P1, ATXN3L, DEFB131A, H3P4,
CTC-479C5.6, PEX14, SPTLC1P1, RITA1, RPSAP41, DEFB109B, AC003958.1, KRT41P, HSD3B1, IFITM4P, AC213203.1, RP11-403I13.4, SPDYE15, RP11-382B18.5, USP20, GABARAPL1, AGAP7P, AL365273.1, TRIM26BP, C1QTNF9B, PRSS2, GLUD1P3, SPDYE12, SNX18P2, PARP4P3

Transcription factor: ZNF205 (zinc finger protein 205)
